congenital myopathy 27
Homo sapiens, Alliance of Genome Resources disease annotations

A congenital myopathy characterized by exercise intolerance and early fatigue that has material basis in homozygous or compound heterozygous mutation in the PACSIN3 gene on chromosome 11p11.

Identifier: DOID:0061258
Synonyms: CMYO27
Parent terms: is a autosomal recessive disease; is a congenital myopathy
Evidence codes: IAGP association of genotype and phenotype

Associated genes (1):
- PACSIN3 (protein kinase C and casein kinase substrate in neurons 3): implicated, IAGP
